Organism: Homo sapiens
Source: Enrichr library OMIM Expanded
Set type: genes associated with a disease
Resource: http://www.omim.org/downloads

Genes (83):
- ADCY1 (adenylate cyclase 1)
- ADCY2 (adenylate cyclase 2)
- ADCY5 (adenylate cyclase 5)
- ADORA2A (adenosine A2a receptor)
- ADRB2 (adrenoceptor beta 2)
- AHR (aryl hydrocarbon receptor)
- AIP (AHR interacting HSP90 co-chaperone)
- AKAP13 (A-kinase anchoring protein 13)
- APC (APC regulator of Wnt signaling pathway)
- ARHGEF4 (Rho guanine nucleotide exchange factor 4)
- ARNT (aryl hydrocarbon receptor nuclear translocator)
- AXIN2 (axin 2)
- BUB1 (BUB1 mitotic checkpoint serine/threonine kinase)
- CAV1 (caveolin 1)
- CAV3 (caveolin 3)
- CBS (cystathionine beta-synthase)
- CCND1 (cyclin D1)
- CDK1 (cyclin dependent kinase 1)
- CDX2 (caudal type homeobox 2)
- CEBPA (CCAAT enhancer binding protein alpha)
- CGA (glycoprotein hormones, alpha polypeptide)
- CREB1 (cAMP responsive element binding protein 1)
- CREBBP (CREB binding lysine acetyltransferase)
- CRHR1 (corticotropin releasing hormone receptor 1)
- CSNK2A1 (casein kinase 2 alpha 1)
- CSNK2A2 (casein kinase 2 alpha 2)
- CTBP1 (C-terminal binding protein 1)
- CTNNB1 (catenin beta 1)
- CXCR2 (C-X-C motif chemokine receptor 2)
- DRD1 (dopamine receptor D1)
- DRD2 (dopamine receptor D2)
- EGFR (epidermal growth factor receptor)
- EP300 (EP300 lysine acetyltransferase)
- FOS (Fos proto-oncogene, AP-1 transcription factor subunit)
- FUS (FUS DNA/RNA binding protein)
- GIPC1 (GIPC PDZ domain containing family member 1)
- GNAI2 (G protein subunit alpha i2)
- GNAQ (G protein subunit alpha q)
- GNAS (GNAS complex locus)
- GTF2B (general transcription factor IIB)
- HDAC2 (histone deacetylase 2)
- HMGA2 (high mobility group AT-hook 2)
- HNF1A (HNF1 homeobox A)
- HNF1B (HNF1 homeobox B)
- HNF4A (hepatocyte nuclear factor 4 alpha)
- HSP90AA1 (heat shock protein 90 alpha family class A member 1)
- IGF1R (insulin like growth factor 1 receptor)
- IQGAP1 (IQ motif containing GTPase activating protein 1)
- JAK1 (Janus kinase 1)
- JAK2 (Janus kinase 2)
- KPNA2 (karyopherin subunit alpha 2)
- LHB (luteinizing hormone subunit beta)
- LHCGR (luteinizing hormone/choriogonadotropin receptor)
- LMBRD1 (LMBR1 domain containing 1)
- MEN1 (menin 1)
- MMACHC (metabolism of cobalamin associated C)
- MTHFR (methylenetetrahydrofolate reductase)
- MTRR (5-methyltetrahydrofolate-homocysteine methyltransferase reductase)
- NCOR2 (nuclear receptor corepressor 2)
- NFKB1 (nuclear factor kappa B subunit 1)
- NHERF1 (NHERF family PDZ scaffold protein 1)
- NR2F1 (nuclear receptor subfamily 2 group F member 1)
- OPRD1 (opioid receptor delta 1)
- PIK3R1 (phosphoinositide-3-kinase regulatory subunit 1)
- PLAG1 (PLAG1 zinc finger)
- POU2F1 (POU class 2 homeobox 1)
- PPARA (peroxisome proliferator activated receptor alpha)
- PPP2CA (protein phosphatase 2 catalytic subunit alpha)
- PRKACA (protein kinase cAMP-activated catalytic subunit alpha)
- PTGIR (prostaglandin I2 receptor)
- PTK2 (protein tyrosine kinase 2)
- PTPN13 (protein tyrosine phosphatase non-receptor type 13)
- PTPRK (protein tyrosine phosphatase receptor type K)
- PTPRU (protein tyrosine phosphatase receptor type U)
- RELA (RELA proto-oncogene, NF-kB subunit)
- RGS18 (regulator of G protein signaling 18)
- SMAD1 (SMAD family member 1)
- STAT3 (signal transducer and activator of transcription 3)
- TFAP2A (transcription factor AP-2 alpha)
- THRA (thyroid hormone receptor alpha)
- TSHB (thyroid stimulating hormone subunit beta)
- TSHR (thyroid stimulating hormone receptor)
- VIPR1 (vasoactive intestinal peptide receptor 1)

Set: homocystinuria
